Phenotype: Lissencephaly
Species: Homo sapiens
Database: Human Phenotype Ontology gene annotations
Description: A spectrum of malformations of cortical development caused by insufficient neuronal migration that subsumes the terms agyria, pachygyria and subcortical band heterotopia. See also neuropathological definitions for 2-, 3-, and 4-layered lissencephaly.
Identifier: HP:0001339
Synonyms: Fewer or absent grooves in brain
Parent terms: is a Abnormal cortical gyration
Child terms with annotated genes: Pachygyria (169); 4-layered lissencephaly (3); Focal lissencephaly (1); Type II lissencephaly (16); Agyria (20); Subcortical band heterotopia (10); Microlissencephaly (6)

Genes with this phenotype in their diseases (68):
- ACTB (actin beta): Baraitser-Winter syndrome 1 (OMIM:243310); Baraitser-Winter cerebrofrontofacial syndrome (ORPHA:2995, very frequent)
- ACTG1 (actin gamma 1): Baraitser-winter syndrome 2 (OMIM:614583, 7/7); Baraitser-Winter cerebrofrontofacial syndrome (ORPHA:2995, very frequent)
- APC2 (APC regulator of Wnt signaling pathway 2): cortical dysplasia, complex, with other brain malformations 10 (OMIM:618677, 12/12)
- ARX (aristaless related homeobox): X-linked lissencephaly with abnormal genitalia (OMIM:300215)
- ATP6V0A2 (ATPase H+ transporting V0 subunit a2): Autosomal recessive cutis laxa type 2, classic type (ORPHA:357074, frequent)
- ATP6V1A (ATPase H+ transporting V1 subunit A): Autosomal recessive cutis laxa type 2, classic type (ORPHA:357074, frequent)
- ATP6V1E1 (ATPase H+ transporting V1 subunit E1): Autosomal recessive cutis laxa type 2, classic type (ORPHA:357074, frequent)
- B3GALNT2 (beta-1,3-N-acetylgalactosaminyltransferase 2): Walker-Warburg syndrome (ORPHA:899, very frequent)
- B4GAT1 (beta-1,4-glucuronyltransferase 1): Walker-Warburg syndrome (ORPHA:899, very frequent)
- BLTP1 (bridge-like lipid transfer protein family member 1): Alkuraya-Kucinskas syndrome (OMIM:617822)
- CAMSAP1 (calmodulin regulated spectrin associated protein 1): cortical dysplasia, complex, with other brain malformations 12 (OMIM:620316, 7/7)
- CCDC88A (coiled-coil and HOOK domain protein 88A): PEHO-like syndrome (OMIM:617507, 3/3)
- CDK5 (cyclin dependent kinase 5): lissencephaly 7 with cerebellar hypoplasia (OMIM:616342, 10/10)
- COL4A1 (collagen type IV alpha 1 chain): Walker-Warburg syndrome (ORPHA:899, very frequent)
- CRADD (CARD and death domain containing adaptor protein): intellectual developmental disorder, autosomal recessive 34, with variant lissencephaly (OMIM:614499)
- CRNKL1 (crooked neck pre-mRNA splicing factor 1): progressive microcephaly with simplified gyral pattern and cerebellar hypoplasia (OMIM:621436, 2/2)
- CRPPA (CDP-L-ribitol pyrophosphorylase A): Walker-Warburg syndrome (ORPHA:899, very frequent); muscular dystrophy-dystroglycanopathy (congenital with brain and eye anomalies), type A, 7 (OMIM:614643)
- CTU2 (cytosolic thiouridylase subunit 2): microcephaly, facial dysmorphism, renal agenesis, and ambiguous genitalia syndrome (OMIM:618142, 1/3)
- DAG1 (dystroglycan 1): Walker-Warburg syndrome (ORPHA:899, very frequent)
- DCX (doublecortin): lissencephaly type 1 due to doublecortin gene mutation (OMIM:300067)
- DHCR24 (24-dehydrocholesterol reductase): Desmosterolosis (ORPHA:35107, occasional)
- DLK1 (delta like non-canonical Notch ligand 1): Kagami-Ogata syndrome due to paternal uniparental disomy of chromosome 14 (ORPHA:96334, occasional)
- FH (fumarate hydratase): fumaric aciduria (OMIM:606812, 1/2)
- FKRP (fukutin related protein): Walker-Warburg syndrome (ORPHA:899, very frequent); muscular dystrophy-dystroglycanopathy (congenital with brain and eye anomalies), type A5 (OMIM:613153, 1/1)
- FKTN (fukutin): muscular dystrophy-dystroglycanopathy (congenital with brain and eye anomalies), type A, 4 (OMIM:253800); Walker-Warburg syndrome (ORPHA:899, very frequent)
- FTO (FTO alpha-ketoglutarate dependent dioxygenase): lethal polymalformative syndrome, Boissel type (OMIM:612938, 3/8)
- HIC1 (HIC ZBTB transcriptional repressor 1): Miller-Dieker syndrome (ORPHA:531, very frequent)
- KATNB1 (katanin regulatory subunit B1): lissencephaly 6 with microcephaly (OMIM:616212)
- KIF2A (kinesin family member 2A): complex cortical dysplasia with other brain malformations 3 (OMIM:615411)
- LAMA2 (laminin subunit alpha 2): Laminin subunit alpha 2-related congenital muscular dystrophy (ORPHA:258, occasional)
- LARGE1 (LARGE xylosyl- and glucuronyltransferase 1): Walker-Warburg syndrome (ORPHA:899, very frequent)
- MACF1 (microtubule actin crosslinking factor 1): lissencephaly 9 with complex brainstem malformation (OMIM:618325, 9/9)
- MEG3 (maternally expressed 3): Kagami-Ogata syndrome due to paternal uniparental disomy of chromosome 14 (ORPHA:96334, occasional)
- MPDZ (multiple PDZ domain crumbs cell polarity complex component): hydrocephalus, nonsyndromic, autosomal recessive 2 (OMIM:615219, 4/4)
- NDE1 (nudE neurodevelopment protein 1): lissencephaly 4 (OMIM:614019, 2/4)
- OCLN (occludin): pseudo-TORCH syndrome 1 (OMIM:251290)
- OSGEP (O-sialoglycoprotein endopeptidase): Galloway-Mowat syndrome 3 (OMIM:617729)
- PAFAH1B1 (platelet activating factor acetylhydrolase 1b regulatory subunit 1): lissencephaly due to LIS1 mutation (OMIM:607432); Miller-Dieker syndrome (ORPHA:531, very frequent)
- PEX13 (peroxisomal biogenesis factor 13): peroxisome biogenesis disorder 11A (Zellweger) (OMIM:614883)
- PHGDH (phosphoglycerate dehydrogenase): Neu-Laxova syndrome 1 (OMIM:256520)
- PIDD1 (p53-induced death domain protein 1): intellectual developmental disorder, autosomal recessive 75, with neuropsychiatric features and variant lissencephaly (OMIM:619827, 1/12)
- POMGNT1 (protein O-linked mannose N-acetylglucosaminyltransferase 1 (beta 1,2-)): Walker-Warburg syndrome (ORPHA:899, very frequent)
- POMGNT2 (protein O-linked mannose N-acetylglucosaminyltransferase 2 (beta 1,4-)): Walker-Warburg syndrome (ORPHA:899, very frequent)
- POMK (protein O-mannose kinase): muscular dystrophy-dystroglycanopathy (congenital with brain and eye anomalies), type a, 12 (OMIM:615249, occasional); Walker-Warburg syndrome (ORPHA:899, very frequent)
- POMT1 (protein O-mannosyltransferase 1): Walker-Warburg syndrome (ORPHA:899, very frequent)
- POMT2 (protein O-mannosyltransferase 2): Walker-Warburg syndrome (ORPHA:899, very frequent)
- PSAT1 (phosphoserine aminotransferase 1): Phosphoserine aminotransferase deficiency, infantile/juvenile form (ORPHA:284417, occasional); Neu-Laxova syndrome 2 (OMIM:616038, 3/7)
- RAB18 (RAB18, member RAS oncogene family): Micro syndrome (ORPHA:2510, very frequent)
- RAB3GAP1 (RAB3 GTPase activating protein catalytic subunit 1): Micro syndrome (ORPHA:2510, very frequent)
- RAB3GAP2 (RAB3 GTPase activating non-catalytic protein subunit 2): Micro syndrome (ORPHA:2510, very frequent)
- RELN (reelin): Norman-Roberts syndrome (OMIM:257320, 6/6)
- RNU4-2 (RNA, U4 small nuclear 2): neurodevelopmental disorder with hypotonia, brain anomalies, distinctive facies, and absent language (OMIM:620851, 1/45)
- RTL1 (retrotransposon Gag like 1): Kagami-Ogata syndrome due to paternal uniparental disomy of chromosome 14 (ORPHA:96334, occasional)
- RTTN (rotatin): Microcephalic cortical malformations-short stature due to RTTN deficiency (ORPHA:468631, occasional); microcephalic primordial dwarfism due to RTTN deficiency (OMIM:614833, 1/6)
- RXYLT1 (ribitol xylosyltransferase 1): Walker-Warburg syndrome (ORPHA:899, very frequent)
- SLC25A19 (solute carrier family 25 member 19): Amish lethal microcephaly (ORPHA:99742, frequent)
- SNAPIN (SNAP associated protein): neurodevelopmental disorder with structural brain abnormalities and craniofacial abnormalities (OMIM:621393, 2/2)
- STS (steroid sulfatase): Syndromic recessive X-linked ichthyosis (ORPHA:281090, occasional)
- TBC1D20 (TBC1 domain family member 20): Micro syndrome (ORPHA:2510, very frequent)
- TMX2 (thioredoxin related transmembrane protein 2): neurodevelopmental disorder with microcephaly, cortical malformations, and spasticity (OMIM:618730, 6/6)
- TP73 (tumor protein p73): ciliary dyskinesia, primary, 47, and lissencephaly (OMIM:619466, 7/7)
- TUBA1A (tubulin alpha 1a): lissencephaly due to TUBA1A mutation (OMIM:611603); Lissencephaly due to TUBA1A mutation (ORPHA:171680, frequent)
- TUBB2B (tubulin beta 2B class IIb): complex cortical dysplasia with other brain malformations 7 (OMIM:610031); Polymicrogyria due to TUBB2B mutation (ORPHA:300573, very rare)
- TUBB3 (tubulin beta 3 class III): complex cortical dysplasia with other brain malformations 1 (OMIM:614039); Cortical dysgenesis with pontocerebellar hypoplasia due to TUBB3 mutation (ORPHA:300570, frequent)
- VIPAS39 (VPS33B interacting protein, apical-basolateral polarity regulator, spe-39 homolog): arthrogryposis, renal dysfunction, and cholestasis 2 (OMIM:613404, occasional)
- VPS33B (VPS33B late endosome and lysosome associated): arthrogryposis, renal dysfunction, and cholestasis 1 (OMIM:208085, occasional)
- WDR62 (WD repeat domain 62): microcephaly 2, primary, autosomal recessive, with or without cortical malformations (OMIM:604317)
- YWHAE (tyrosine 3-monooxygenase/tryptophan 5-monooxygenase activation protein epsilon): Miller-Dieker syndrome (ORPHA:531, very frequent)

Further genes annotated to more specific terms (129):
NCAPD3, ARHGAP31, ALG12, FBXO28, RMND1, RHOBTB2, RRAGC, SCN2A, CDK5RAP2, ANKLE2, CDK6, GMPPB, NFIX, MFSD2A, VLDLR, LAGE3, AKT3, CASK, LGI1, ISCA1, CPAP, TUBB, CDKL5, LMNB1, FIG4,
NEUROD2, PDHB, TUBGCP6, CPT2, NUP107, SNF8, SLC32A1, MLYCD, BAIAP2, PLP1, WDR26, RNU4ATAC, LAMB1, ADAMTS3, ATR, TPRKB, NSDHL, PIK3R2, TBR1, NUP37, TRAPPC14, LAMC3, FLI1, FRMD5, KAT6B,
FAT4, DYNC1H1, CACNA1E, TUBG1, KIF14, CENPE, EXOSC5, GRM7, PDCD6IP, KCNA1, TUBGCP2, TRAPPC10, VAC14, MCM7, NUP133, PRKDC, SIK1, GFM2, METTL5, SNAP29, CEP152, PNKP, SASS6, ETFA, SLC30A9,
KNL1, WDR4, COPB2, MTOR, DMXL2, EML1, PEX2, CSNK2A1, MCPH1, TAF13, GPX4, GNAO1, CCBE1, CEP85L, SARS1, TCTN1, NEK1, PHC1, WDR73, SRPX2, NARS1, WARS1, CEP135, PIK3CA, ETFB,
PEX10, SLC25A22, ADGRG1, CIT, DCHS1, CEP295, PIGQ, YRDC, TP53RK, ASPM, GON7, CASP2, CTNNA2, ETFDH, PI4KA, WSB2, GRIN1, PPFIBP1, TMTC3, PIGP, ZNHIT3, PYCR2, FOXG1, SCN1B, KIFBP,
TCTN2, TRIM8, STIL, AXIN1
